# primary autosomal recessive microcephaly 30

Organism: Drosophila melanogaster
Source: Alliance of Genome Resources disease annotations
Evidence codes: IEA electronic annotation

A primary autosomal recessive microcephaly that is characterized by small head circumference, poor overall growth, and global developmental delay with variably impaired intellectual development and that has material basis in homozygous or compound heterozygous mutation in the BUB1 gene on chromosome 2q13.

Associated genes (2):
- Bub1 (Bub1 kinase): implicated via orthology, IEA based on BUB1 (Hsa)
- BubR1 (Bub1-related kinase): implicated via orthology, IEA based on BUB1 (Hsa)

Identifier: DOID:0051041
Synonyms: MCPH30
Parent terms: is a autosomal recessive primary microcephaly
